Phenotype: normal homologous chromosome pairing at cis-acting homologous chromosome pairing region on chromosome 3
Species: Schizosaccharomyces pombe
Database: PomBase single-locus phenotype annotations
Description: A cellular process phenotype in which homologous chromosome pairing during meiosis (synapsis) is normal (i.e. indistinguishable from wild type) at a cis-acting homologous chromosome pairing region on chromosome 3.
Identifier: FYPO:0007354
Synonyms: normal homologous chromosome pairing at meiosis at cis-acting homologous chromosome pairing region on chromosome 3; normal synapsis at cis-acting homologous chromosome pairing region on chromosome 3
Parent terms: is a normal homologous chromosome pairing at cis-acting homologous chromosome pairing region

Genes whose perturbation gives this phenotype (1):
- lncRNA584 (ncRNA): lncRNA584delta (deletion, microscopy) PMID:31811152
